Gene list: Abnormal Sleep Behavior MP:0011396
Species: Mus musculus
Database: Enrichr library MGI Mammalian Phenotype Level 4 2024
Set type: genes associated with a phenotype
Resource: http://www.informatics.jax.org/

Genes (73):
- Abca7 (ATP-binding cassette, sub-family A member 7)
- Acsf2 (acyl-CoA synthetase family member 2)
- Ap4e1 (adaptor-related protein complex AP-4, epsilon 1)
- Cbln3 (cerebellin 3 precursor protein)
- Ccl26 (C-C motif chemokine ligand 26)
- Chn1 (chimerin 1)
- Cldn19 (claudin 19)
- Cp (ceruloplasmin)
- Dcaf10 (DDB1 and CUL4 associated factor 10)
- Dixdc1 (DIX domain containing 1)
- Dnaaf2 (dynein, axonemal assembly factor 2)
- Dnaja4 (DnaJ heat shock protein family (Hsp40) member A4)
- Dnajb12 (DnaJ heat shock protein family (Hsp40) member B12)
- Dnajc14 (DnaJ heat shock protein family (Hsp40) member C14)
- Efna4 (ephrin A4)
- Fastkd5 (FAST kinase domains 5)
- Foxo3 (forkhead box O3)
- Ghrhr (growth hormone releasing hormone receptor)
- Ghrl (ghrelin)
- Gimap6 (GTPase, IMAP family member 6)
- Glycam1 (glycosylation dependent cell adhesion molecule 1)
- Heyl (hairy/enhancer-of-split related with YRPW motif-like)
- Hsd17b1 (hydroxysteroid (17-beta) dehydrogenase 1)
- Hsf1 (heat shock factor 1)
- Ipp (IAP promoted placental gene)
- Jam3 (junction adhesion molecule 3)
- Kcnc3 (potassium voltage gated channel, Shaw-related subfamily, member 3)
- Kif3c (kinesin family member 3C)
- Limch1 (LIM and calponin homology domains 1)
- Loxl1 (lysyl oxidase-like 1)
- Lrrc49 (leucine rich repeat containing 49)
- Lrrc7 (leucine rich repeat containing 7)
- Mag (myelin-associated glycoprotein)
- Myh1 (myosin, heavy polypeptide 1, skeletal muscle, adult)
- Ncald (neurocalcin delta)
- Npm3 (nucleoplasmin 3)
- Otc (ornithine transcarbamylase)
- P2rx7 (purinergic receptor P2X, ligand-gated ion channel, 7)
- Pibf1 (progesterone immunomodulatory binding factor 1)
- Pitx3 (paired-like homeodomain transcription factor 3)
- Pkp4 (plakophilin 4)
- Plekha3 (pleckstrin homology domain containing A3)
- Postn (periostin, osteoblast specific factor)
- Ppp1r9b (protein phosphatase 1, regulatory subunit 9B)
- Prom2 (prominin 2)
- Ptpru (protein tyrosine phosphatase receptor type U)
- Rab27b (RAB27B, member RAS oncogene family)
- Rab5a (RAB5A, member RAS oncogene family)
- Rabac1 (Rab acceptor 1 (prenylated))
- Rasa3 (RAS p21 protein activator 3)
- Rbm4b (RNA binding motif protein 4B)
- Rimklb (ribosomal modification protein rimK-like family member B)
- Rnf13 (ring finger protein 13)
- Scamp5 (secretory carrier membrane protein 5)
- Serpinb5 (serine (or cysteine) peptidase inhibitor, clade B, member 5)
- Slc1a3 (solute carrier family 1 (glial high affinity glutamate transporter), member 3)
- Slc5a5 (solute carrier family 5 (sodium iodide symporter), member 5)
- Slc6a5 (solute carrier family 6 (neurotransmitter transporter, glycine), member 5)
- Slc8a3 (solute carrier family 8 (sodium/calcium exchanger), member 3)
- Slc8b1 (solute carrier family 8 (sodium/lithium/calcium exchanger), member B1)
- Stx16 (syntaxin 16)
- Tlcd5 (TLC domain containing 5)
- Tmem151b (transmembrane protein 151B)
- Tmem79 (transmembrane protein 79)
- Tmod2 (tropomodulin 2)
- Tpgs2 (tubulin polyglutamylase complex subunit 2)
- Tppp (tubulin polymerization promoting protein)
- Trip13 (thyroid hormone receptor interactor 13)
- Vsig4 (V-set and immunoglobulin domain containing 4)
- Zbtb4 (zinc finger and BTB domain containing 4)
- Zfp689 (zinc finger protein 689)
- Zfyve26 (zinc finger, FYVE domain containing 26)
- Zzef1 (zinc finger, ZZ-type with EF hand domain 1)
